# response to light intensity

Organism: Homo sapiens
Source: Gene Ontology annotations
Aspect: biological process
Evidence codes: IEA electronic annotation; NAS non-traceable author statement

Any process that results in a change in state or activity of a cell or an organism (in terms of movement, secretion, enzyme production, gene expression, etc.) as a result of a light intensity stimulus.

Genes annotated directly (1):
- SLC24A1 (solute carrier family 24 member 1): involved in, NAS PMID:9856482

Genes annotated directly: involved in, IEA (6):
- GNAT1 (G protein subunit alpha transducin 1)
- GNAT2 (G protein subunit alpha transducin 2)
- CAT (catalase)
- KCNC2 (potassium voltage-gated channel subfamily C member 2)
- MT-ND3 (mitochondrially encoded NADH dehydrogenase 3)
- KCNC1 (potassium voltage-gated channel subfamily C member 1)

Further genes annotated to more specific terms (4):
- SLC24A4 (solute carrier family 24 member 4)
- PRPH2 (peripherin 2)
- SCN11A (sodium voltage-gated channel alpha subunit 11)
- SLC24A2 (solute carrier family 24 member 2)

Identifier: GO:0009642
Parent terms: is a response to light stimulus
Child terms with annotated genes: response to high light intensity (3); response to low light intensity stimulus (1); cellular response to light intensity (2)
